Organism: Saccharomyces cerevisiae S288C
Source: Gene Ontology annotations
Aspect: molecular function
Further genes annotated only to more specific terms: 353
Evidence codes: IBA biological aspect of ancestor; IDA direct assay; IEA electronic annotation; IGI genetic interaction; IMP mutant phenotype; ISS sequence or structural similarity; NAS non-traceable author statement; TAS traceable author statement

Genes annotated directly (38):
- ADY4 (Ady4p): enables, IDA PMID:12796288; IMP PMID:12796288
- ARP7 (Arp7p): enables, IMP PMID:9844636
- ARP9 (Arp9p): enables, IMP (part of chromatin remodeling; has input SGD:S000217596; has input SGD:S000217782; has input SGD:S000217783) PMID:12183366; IMP PMID:9844636; IBA
- ATG38 (Atg38p): enables, IMP PMID:24165940
- BBP1 (Bbp1p): enables, IDA PMID:20139001
- CHC1 (clathrin heavy chain): enables, TAS PMID:9171338; IEA
- CHL4 (Chl4p): enables, IMP PMID:12589047; IMP PMID:12642611
- CLC1 (clathrin light chain CLC1): enables, TAS PMID:9171338; IEA
- CSE2 (Cse2p): enables, IMP PMID:19077037
- FYV6 (Fyv6p): enables, IMP (part of double-strand break repair via nonhomologous end joining) PMID:12399380; IDA PMID:35705093
- ISD11 (Isd11p): enables, IBA
- MPC54 (Mpc54p): enables, IDA PMID:12796288; IMP PMID:12796288
- NVJ1 (Nvj1p): enables, IDA (has input SGD:S000217727) PMID:28533415
- OST1 (dolichyl-diphosphooligosaccharide--protein glycotransferase subunit OST1): enables, IDA (part of dolichol-linked oligosaccharide biosynthetic process) PMID:29301962
- OST5 (dolichyl-diphosphooligosaccharide--protein glycotransferase subunit): enables, IDA (occurs in oligosaccharyltransferase complex; has input SGD:S000217958) PMID:12805367
- PCI8 (Pci8p): enables, IBA
- PDS5 (sister chromatid cohesion factor PDS5): enables, IMP PMID:11137006
- PDX1 (Pdx1p): enables, IDA PMID:2007123; IMP PMID:2007123; IBA
- RED1 (Red1p): enables, IDA PMID:11779793
- RPN6 (proteasome regulatory particle lid subunit RPN6): enables, IMP PMID:12486135; IBA
- RPN7 (proteasome regulatory particle lid subunit RPN7): enables, IMP PMID:15102831; IBA
- RPN9 (proteasome regulatory particle lid subunit RPN9): enables, IMP PMID:10490597; IBA
- RSC6 (Rsc6p): enables, IDA (part of chromatin remodeling; has output RSC-type complex) PMID:31886770
- SEC13 (GTPase-activating protein SEC13): enables, IDA PMID:12671686; IDA PMID:17604721; IMP PMID:22300850; IEA; 1 more
- SEC31 (Sec31p): enables, IDA PMID:17604721; IBA
- SGF73 (deubiquitination module subunit SGF73): enables, IGI with UniProtKB:O15265 PMID:15932941; IMP PMID:15932941
- SNF12 (Snf12p): enables, IMP (part of chromatin remodeling; occurs in chromatin; has output SGD:S000217596) PMID:28249159
- SPO21 (Spo21p): enables, IDA PMID:12796288; IMP PMID:12796288
- SPO74 (Spo74p): enables, IDA PMID:12796288; IMP PMID:12796288
- SPR28 (septin SPR28): enables, ISS PMID:8885406
- SPR3 (septin SPR3): enables, ISS PMID:7590307
- SPT7 (SAGA histone acetyltransferase complex subunit SPT7): enables, IDA PMID:12101232; IMP PMID:9858534; IBA
- SSS1 (translocon subunit SSS1): enables, IGI with SEC61 PMID:7961662; IMP PMID:7961662
- SWP1 (dolichyl-diphosphooligosaccharide-protein glycotransferase): enables, IDA (part of protein N-linked glycosylation; occurs in endoplasmic reticulum membrane; has output SGD:S000217958; has output SGD:S000217959) PMID:29466327
- SWR1 (chromatin-remodeling protein SWR1): enables, IMP PMID:16299513
- TIM11 (F1F0 ATP synthase subunit e): enables, IMP PMID:9857174
- TIM22 (translocation channel protein TIM22): enables, IDA (part of protein insertion into mitochondrial inner membrane; occurs in mitochondrial inner membrane; has output SGD:S000217949) PMID:32591483; IMP (part of protein insertion into mitochondrial inner membrane; occurs in mitochondrial inner membrane; has output SGD:S000217949) PMID:32591483
- VPS25 (ESCRT-II subunit protein VPS25): enables, IDA PMID:15329733; IMP PMID:15329733; IDA PMID:15469844; IMP PMID:15469844; 1 more

Genes annotated directly: enables, IEA (6):
COP1, SEC21, SEC26, SEC27, SEC28, SEH1

Complexes and other annotated entities (2):
- Clathrin complex: enables, NAS PMID:9171338
- COPI vesicle coat complex: enables, NAS PMID:8001155

GO term: structural molecule activity
The action of a molecule that contributes to the structural integrity of a complex.
Identifier: GO:0005198
Parent terms: is a molecular_function
Child terms with annotated genes: structural constituent of ribosome (238); structural constituent of cell wall (44); structural constituent of cytoskeleton (19); structural constituent of nuclear pore (29); structural constituent of chromatin (11); protein complex scaffold activity (13)
